Organism: Homo sapiens
Source: Human Reference Atlas ASCT+B tables
Organ: placenta full term
References: doi:10.3390/cells1041061; doi:10.1016/j.jcyt.2017.03.001; doi:10.1186/s13287-017-0757-1; doi:10.1095/biolreprod51.4.739; doi:10.1095/biolreprod.108.075226

Gene markers (4):
- THY1 (Thy-1 cell surface antigen)
- ENG (endoglin)
- CD44 (CD44 molecule (IN blood group))
- NT5E (5'-nucleotidase ecto)

Cell type: amnion mesenchymal stromal cell, placenta full term
Located in: amniotic mesoderm
